Optic neuropathy anterior ischemic
Homo sapiens, Enrichr library Rare Diseases GeneRIF ARCHS4 Predictions

Set type: genes associated with a disease
Resource: https://www.ncbi.nlm.nih.gov/gene/about-generif

Genes (200):
A1CF, A2M, AADAC, ABCB4, ABCC2, ABCC6, ABCG5, ABCG8, ACOX2, ACSM2B, ACSM5, ACSS3, ADH1A, ADH6, AFM, AGFG2, AGT, AGXT, AHSG, AKR1C4, ALB, ALDH4A1, AMBP, ANG, ANGPTL3,
ANGPTL8, ANO6, APOA2, APOA5, APOB, APOC1, APOC2, APOC3, APOC4-APOC2, APOH, APOM, ARG1, ASGR1, ASGR2, ATRN, BAAT, BHMT2, BPIFB2, C1RL, C2, C2orf72, C3, C4A, C4B, C4BPA,
C4B_2, C5, C6, C8A, C8B, CFB, CFI, CIDEB, COL27A1, CP, CPB2, CREB3L3, CRYAA, CYP2C18, CYP2C8, CYP2C9, CYP2D6, CYP2E1, CYP4A11, CYP4F12, CYP4F2, CYP8B1, DPYS, DUSP9, ECHDC2,
EHHADH, ENTPD5, F10, F11, F13B, F2, F5, F7, F9, FABP1, FAXDC2, FGA, FGB, FGFR4, FGG, FGL1, FMO5, FTCD, G6PC1, GCKR, GJB1, GLYCTK, GPC3, GYS2, H6PD,
HAO1, HGD, HGFAC, HLF, HNF4A, HNMT, HP, HPD, HPN, HPR, HPX, HRG, HSD17B6, HYAL1, IGFBP1, INHBC, ITIH1, ITIH2, ITIH3, ITIH4, KHK, KLB, KNG1, LRP5, MAOB,
MAT1A, MBL2, MFAP3L, MLXIPL, MMD, MST1, MST1P2, MTND4P20, MTTP, NID1, NR0B2, NR1H4, NR1I2, ORM1, ORM2, OTC, PAH, PCK2, PCSK6, PIPOX, PLA2G12B, PLG, PON1, POR, PROC,
PRODH2, PROS1, RAB17, RBP4, RELN, RP11-404G16.2, RP11-407N17.3, RP11-903H12.5, RP4-608O15.3, RRBP1, SAA4, SEC16B, SELENOP, SEMA4G, SERPINA1, SERPINA11, SERPINA3, SERPINA4, SERPINA5, SERPINA7, SERPINC1, SERPIND1, SERPINF1, SERPINF2, SLC12A4,
SLC13A5, SLC22A1, SLC22A7, SLC28A1, SLC2A2, SLC38A3, SLC39A14, SLC39A5, SLC5A9, SLCO1B1, SMLR1, SNTB1, TDO2, TF, TM4SF5, TMPRSS6, TRIM15, TUBB1, UGT1A4, UGT2B10, UGT2B27P, UGT2B4, UGT2B7, VIL1, VTN
